# TCF12 (transcription factor 12)

Organism: Homo sapiens
Source: ChEA3, Enrichr query co-occurrence library
Content: the 300 genes that most often appear with the factor in gene lists submitted for enrichment analysis

Co-occurring genes (298):
NCOA3, TCF7L2, PXDN, NFIA, FOXP1, LRIG1, MBNL1, LPP, PIK3R1, JUN, ZEB1, CTDSP2, NFIB, TRAF3, APP, ETS1, EGR1, ERBIN, BHLHE40, DDR2, HIF1A, MYC, SPTBN1, NR3C1, ZEB2,
CHD9, WNK1, EFNA2, CHD7, FN1, RUNX1, MAP4K4, PDPK1, TBL1XR1, ZBTB20, VIM, MACF1, SOX4, HHAT, POLR1G, PRNP, ZFHX3, ZFP36L1, PIGU, DST, NF1, PBX1, CALD1, ARID1B, STAT3,
SMAD4, CD44, RTN4, IGF1R, TEAD1, TCF7L1, MEF2C, CDK6, PKN1, SMAD3, AURKB, AHNAK, PRKCSH, TGFBR2, TRPS1, CUX1, PTEN, HOOK1, BBX, MATR3, CAMK2D, ZNF148, HNRNPU, TMPO, FOS,
SP1, TRIO, FGFR1, PBRM1, CCND1, ITGB1, PALLD, SMARCA2, MEF2A, TPM1, CTNNB1, DPYSL2, EPRS1, RORA, UTRN, NOTCH1, GNPDA1, CHD6, AKAP13, RREB1, PDLIM5, STAG2, FLNB, FOXO1, NIPBL,
MSI2, ITM2C, CLIC4, NAV2, VCAN, EP300, ALCAM, SMAD2, STAT1, JMJD1C, PICALM, CELF2, SP3, KMT2C, YWHAZ, CELSR1, ADD3, RERE, ATRX, EZH2, ENAH, KLF6, FYN, PRKAR1A, MEIS2,
ARID1A, PLPPR3, CREB1, NRP1, MBNL2, BAZ2B, HNRNPA2B1, NFKB1, IL6ST, MYH9, ARID2, NRIP1, NCOR2, TJP1, BCLAF1, NCOR1, RB1, ARID5B, FNDC3B, KLF4, ANXA2, ATXN1, ITGA6, BACH2, ETV6,
LEF1, HOOK2, TNPO1, MAP3K1, SLC38A2, GSK3B, CREBBP, PHIP, CLTC, AUTS2, TOP2A, PTK2, KLF12, CBFB, JARID2, EGFR, MYH10, SVIL, TSC22D1, ID3, SMARCA4, TOP2B, FRYL, SLC38A1, CCND2,
NEDD4, NOTCH2, ABCA1, MED13L, SGK1, SPAG9, MYB, NR2F2, FAT1, NCOA1, CSNK1A1, CDKN1A, RBPJ, ASAP1, SERPINB8, BCL11A, IVNS1ABP, CNN3, ASPH, SMARCC1, FOXO3, ABLIM1, AFF4, FOXN3, HSP90AA1,
ADAM10, PRKCA, ID2, LIMA1, PITRM1, MYCBP2, NFAT5, DNPEP, FGFR2, FRMD4A, AKAP12, MARCKS, PDE4D, KLF3, IQGAP1, MYO10, CTNND1, ACTB, LAMC1, MEIS1, NCOA2, PPP3CA, TNS3, DHX15, XPO1,
ROCK2, DLGAP5, GNAS, SPARC, ZMIZ1, ATP2B1, ACTN1, MLF2, NFIX, HIPK2, DLEC1, VCL, THBS1, SOX9, KIF5B, BTG2, BPTF, LCOR, SMC4, EPS8, PARD3, ATP2A2, PKM, ROBO1, CDH2,
UBE3A, SYNCRIP, PTPRK, HIVEP2, TOP1, BMPR2, SSBP2, PBX3, NFE2L2, HSPA8, ZFP36L2, CHD2, ANK3, PABPC1, MAP1B, GLI3, RAD21, CTNNA1, ITGAV, ITPR2, MTSS1, NPM1, KMT2A, EIF4G2, BCL2,
DPYSL3, FUBP1, PMEPA1, GATD3, USP34, LPAR1, BTG1, RBMS1, GJA1, SH3PXD2A, ARHGEF12, ZMYND11, FNDC3A, SATB1, KIF1B, SETD2, SLC4A7, LMNB1, NAP1L1, ZMYND8, PLPP3, DUSP6, FOSL2
